# mir125a

Organism: Homo sapiens
Source: Harmonizome dataset GeneRIF Biological Term Annotations
Set type: biological term
Association: gene-biological term associations from literature-supported statements describing functions of genes
Measurement: association by literature curation

Genes (11):
TP53 GPC4 DLG4 ELAVL1 ESRRA VEGFA TRAF6 MMP11 MIR125A ARID3B MIR125B1
